# extracellular matrix binding

Organism: Candida tropicalis MYA-3404
Source: Gene Ontology annotations
Aspect: molecular function
Evidence codes: IEA electronic annotation

Binding to a component of the extracellular matrix.

Genes annotated directly (1):
- TDH3 (glyceraldehyde-3-phosphate dehydrogenase (phosphorylating)): enables, IEA

Identifier: GO:0050840
Synonyms: extracellular matrix constituent binding
Parent terms: is a binding
Child terms with annotated genes: laminin binding (1)
